REPIN1 (replication initiator 1)
Homo sapiens, ChEA3 tissue library, muscle

Content: genes co-expressed with the factor in samples of this tissue

Co-expressed genes (300):
ATG4D, RBM38, ZNF672, USF2, ZNF784, ATP5F1D, TLE5, MED24, DENND4B, MRPL38, GTPBP6, MDH2, TMEM201, PTGES2, ECI1, ZNF865, PANK4, ZNF853, PCIF1, ALDH4A1, FASTK, KLHDC3, NDUFV1, MVB12B, MAP2K7,
ACO2, SIRT3, SDR39U1, GSTM4, FRS3, NECAB3, RSAD1, FXYD1, CLUH, MAF1, PGP, GAMT, MACROD1, FBXW4, SLC25A11, EEF1A2, ORAI1, RCSD1, BAG1, NDUFS2, CPTP, TMEM143, MIB2, UCKL1, FBRSL1,
ENDOG, PWWP2B, RILP, PDK2, CACNG6, COX6A2, NT5M, SPSB3, PTP4A3, TAF6L, ARAF, RNF10, TLE2, FOXO4, PMF1, TMEM94, DYNLL2, PROB1, CYC1, CTDNEP1, STK25, PPP1R1A, IDH2, UQCRC1, ECH1,
MCRIP2, ACADS, MAP3K10, ZNF358, COX5A, SYNGR2, HSF1, SDHA, DVL1, NPEPL1, SCN1B, RABL6, CNKSR1, LRRC20, C6orf136, ALKBH7, CHCHD10, GRK2, CRAT, JPH2, TRAP1, ACOT2, SLC35A4, ESRRA, NDUFS8,
PPM1J, SH2B2, TBX1, QDPR, PLPP7, VPS4A, EEFSEC, UBAC1, GOT2, ASB10, PPP1R3F, ACADVL, PNMT, DECR2, NEURL2, BCKDHA, CARM1, AIMP2, HDAC11, CS, SMDT1, LRRC14B, SMARCD3, DBNDD2, FITM1,
NTF4, IDH3B, HEXD, IMMT, DMTN, ACAD8, WDTC1, USP19, FOXRED1, LBX1, RTN2, FAAH, PIP4K2B, ECSIT, NUDT8, DUSP26, DYRK1B, SLC29A2, SBK1, C19orf47, CUEDC1, CLYBL, NLRX1, ANKRD9, ST3GAL3,
DCAF11, MOB2, DUS1L, CITED4, ARX, DEXI, RPP25L, ADSS1, UBQLN4, COQ9, AURKAIP1, PTPA, NFYC, ZNF76, PLAAT1, SAMM50, POLRMT, MRPL12, SNTA1, STBD1, LDHD, ZER1, OGDH, MEF2D, MRPS24,
IMPA2, MTFR1L, NKAIN1, MFN2, CCDC69, ILRUN, TFEB, MTARC2, USP2, ACTR1B, NOL3, STK11, SEMA6C, TIMM44, IPO13, ARHGEF10L, ZNF579, KCTD2, DHPS, ZNF787, DCXR, TADA2B, CBX7, TAFAZZIN, TMEM52,
DGAT1, TCF15, THRA, UBL4A, PEX5, GOT1, WDR62, FHOD1, ZNRF1, MRPL34, FHL3, NGRN, KCNJ12, HADH, ACHE, GYS1, HIRIP3, CFAP46, DNAJB5, EIF2B5, PCBP4, PPP1R16A, MRPL2, ALKBH5, KEAP1,
KLHL38, NDUFS3, FAM89B, NEURL1, MPND, TECR, ASB12, SNRNP25, STARD10, ASB16, CLTB, LMO1, UBL7, KBTBD13, R3HCC1, SLC6A8, ATPAF1, POLL, MIEF2, FAM50B, KAT8, RXRA, DNAJC4, SYPL2, IRF2BP1,
CACNG1, C22orf39, SEMA4D, FAHD2B, FUZ, KCNA7, PMVK, RMND5B, TMEM38A, HAGH, CAMK2B, PICK1, NDUFB10, SHISA4, NMNAT3, PACS2, CERS1, MAOB, ZNF524, CCDC97, SMTNL2, DNAJC11, SP2, ZNF511, PERM1,
PREP, HIF1AN, GPT, SLC2A4RG, RNF31, TACO1, TMEM11, TMOD4, CHRNA10, NDUFA8, NSUN5, TCEA3, S100A1, OPLAH, DCAF5, MRPL41, LRRC47, TMOD1, UQCRFS1, D2HGDH, PTGES3L, TRIM7, ASB2, TBC1D17, NXN
